Organism: Homo sapiens
Source: Harmonizome dataset GO Biological Process Annotations 2023
Set type: biological process
Association: gene-biological process associations from curated gene annotations
Measurement: association by literature curation

Genes (7):
- CD14 (CD14 molecule)
- CD36 (CD36 molecule (CD36 blood group))
- TIRAP (TIR domain containing adaptor protein)
- TLR1 (toll like receptor 1)
- TLR10 (toll like receptor 10)
- TLR2 (toll like receptor 2)
- TLR6 (toll like receptor 6)

Gene set: cellular response to bacterial lipopeptide
Any process that results in a change in state or activity of a cell (in terms of movement, secretion, enzyme production, gene expression, etc.) as a result of a bacterial lipopeptide stimulus. (Gene Ontology, GO_0071221)
Link: http://amigo.geneontology.org/amigo/term/GO_0071221
